Compound: BISTHIANOSTAT
Species: Homo sapiens
Database: Probes & Drugs

Targets (4):
- HDAC1 (histone deacetylase 1): biochemical pActivity 7.18; cellular pActivity 7.06
- HDAC3 (histone deacetylase 3): biochemical pActivity 6.58; cellular pActivity 7.05
- HDAC4 (histone deacetylase 4): cellular pActivity 6.8
- HDAC6 (histone deacetylase 6): biochemical pActivity 6.1; cellular pActivity 7.19
